Disease: autosomal dominant auditory neuropathy 1
Species: Saccharomyces cerevisiae S288C
Database: Alliance of Genome Resources disease annotations
Description: An autosomal dominant nonsyndromic deafness characterized by preservation of outer hair cell function and abnormal or absent auditory brainstem responses that has material basis in heterozygous mutation in the DIAPH3 gene on chromosome 13q.
Identifier: DOID:0060690
Synonyms: auditory neuropathy, nonsyndromic dominant; AUNA1; DIAPH3-RELATED CONDITION; NSDAN
Parent terms: is a autosomal dominant nonsyndromic deafness; is a Auditory Neuropathy
Evidence codes: IEA electronic annotation

Associated genes (1):
- BNI1 (formin BNI1): implicated via orthology, IEA based on DIAPH3 (Hsa), Diaph3 (Mmu), dia (Dme)
